Ovis ammon: curated Gene Ontology annotations
Source: UniProt-GOA
Evidence codes: ISS sequence or structural similarity

nucleus (cellular component, GO:0005634)
- G3F4J4 (Peroxisome proliferator-activated receptor gamma coactivator 1-alpha): located in, ISS

cellular response to oxidative stress (biological process, GO:0034599)
- G3F4J4: involved in, ISS

energy homeostasis (biological process, GO:0097009)
- G3F4J4: involved in, ISS

negative regulation of neuron apoptotic process (biological process, GO:0043524)
- G3F4J4: involved in, ISS

positive regulation of DNA-templated transcription (biological process, GO:0045893)
- G3F4J4: involved in, ISS

positive regulation of transcription by RNA polymerase II (biological process, GO:0045944)
- G3F4J4: involved in, ISS

respiratory electron transport chain (biological process, GO:0022904)
- G3F4J4: involved in, ISS

response to muscle activity (biological process, GO:0014850)
- G3F4J4: involved in, ISS

DNA binding (molecular function, GO:0003677)
- G3F4J4: enables, ISS

chromatin DNA binding (molecular function, GO:0031490)
- G3F4J4: enables, ISS

transcription coactivator activity (molecular function, GO:0003713)
- G3F4J4: enables, ISS
